Organism: Mus musculus
Source: Enrichr library TRANSFAC and JASPAR PWMs
Set type: genes with a predicted binding motif of a transcription factor near the promoter
Resource: http://jaspar.genereg.net/html/DOWNLOAD/

Genes (1673):
Gpr143, Klf10, Arhgef10l, Phlpp2, Atr, Spint3, Itgav, Sbno2, Rhobtb1, Dcxr, Tex48, Tmem51, Alox5ap, Ccl11, Depp1, Ppp1r27, Prpf38a, Grm8, Mesp2, Scn3b, Thg1l, Rhbdl1, Unc13d, Brat1, Ptgir,
Slc34a3, Trpc4ap, Ift38, Snrnp200, Kcnj12, Gdpd4, Ifitm1, Ints12, Carmil2, Mettl1, Ldlrad1, Teddm1a, Btbd17, Tmsb10, Cilp2, Chka, Npw, Cln8, Cdpf1, Cimip1, Etnppl, Ubash3b, Gm829, Tnnt3, Slc35a2,
Slc25a10, Arhgap22, 4930571K23Rik, Rnf222, Thap11, Mctp1, Csnk1d, Rpl39l, Plec, Tpst1, Uck1, Gm10486, Mical2, Ccn4, Atg101, Lcn8, Ngb, Cd2bp2, Atp5f1b, Tff3, Cdh26, Tprg1l, Sesn1, Sftpb, Mpz,
Tex26, St6galnac6, Pcdh15, Ndufaf4, Ly6e, Scnn1a, Accsl, Gucy2g, Mlph, Tmem243, Lsamp, Csf2, Mrps15, Pla2g2d, 1110065P20Rik, Senp5, Il18r1, B230217C12Rik, Pde6a, Uqcc6, Reep1, Mreg, Mitf, Apcdd1, Cpped1,
Klre1, Serpina3k, Xpo6, Ddrgk1, Syn3, Prss53, Tusc3, Ssh3, Drc10, Il31, Lman2l, Igflr1, Cdx4, C1qtnf6, Mb21d2, Tgif2, H1f2, Cryba4, Grb14, Otos, Chrdl2, Adcy3, Cbarp, Atf5, Flii,
Acvrl1, Rab17, Vapa, Slc46a2, Garin2, Ak3, Ace, Slc6a5, Hoxa5, Cyp27a1, Alg3, Krtap9-1, Rapgef3, Cd79a, Phlda1, Ceacam16, Nrbp2, Nkx2-5, Kif21b, Mindy4, FUT10, Zfp36l3, Aqp5, Ddx56, Itm2c,
Etfb, Catsperg2, Drc2, Slc22a28, Ncoa4, Mme, Prss34, Sohlh2, Rai1, Sephs2, Ruvbl1, Krt79, Ca5b, Igsf9, Ccdc54, Tyk2, Trpc6, Wnt4, Or7e178, Or8s16, Acot7, Tyw3, Zg16, Col4a2, Sardh,
Sohlh1, Psmd13, Cdh15, Pitx3, Kncn, Elmod1, Il17rc, Il11ra2, Rassf6, Tgm5, Gsx2, Crybb1, Stpg3, Pou5f2, Brd2, Vsig2, Ebpl, Rpain, Zfp644, Sack1h, Ca14, Slc25a5, Fam199x, H2bc21, Flrt1,
Abcd4, Ppdpf, Uts2r, Kif26b, Elf5, Fgr, Wdr7, Nt5c2, St3gal2, C2cd4b, Slc36a3, Gpr139, Clk3, Prr12, Cxcl17, Fbxo44, Serpina3c, Pira4, Slc25a12, Apoc4, Kcnh7, Erbin, Eef1d, Zfp579, Slc25a18,
Matk, Mylk, Cd27, Bcl9, Bpifa6, Lce3b, Snx2, Gpld1, Atat1, Anapc4, Foxi1, Insrr, Mast3, Smarcd2, C5ar2, Ypel3, Krt90, Spr, Ap5s1, Yod1, Ercc6, F5, Igf1, Cyp4f40, Rmnd5a,
Rhbg, Gys1, Ppcs, Cspg4, Zfp771, BC049762, Cyp4f16, Mei1, Sema4c, Krtap12-1, Dlgap1, Aldh3b1, Set, Gm10096, Pdlim2, Inpp5e, Dld, H2-M3, Atp2a3, Eef1e1, Rnf224, Avpr2, Nrxn3, Zfp800, Kif12,
Klhl26, Sdc2, Gm5891, Dao, Numb, Pcnx3, Prdm13, Qars1, Pitpnm1, Trabd, Tas2r143, Pacsin2, Mcm3, Tmem237, 1110032F04Rik, Nprl3, Susd5, Plp2, Epha2, Oas3, Siglech, Xlr5b, Epb41l5, Perp, Olig2,
Dpp6, Spmip8, S100a3, Slc26a4, Lgals4, Slc45a4, Cnot6, Crtc1, Or2ak7, Pnoc, 1700008O03Rik, Gale, Abcf1, Ak1, Ocm, Arhgap36, Gal3st2c, Ccl1, Klk10, Tmem145, Gask1a, Clasp2, Nhlh1, Mmd2, Tcf20,
Mcf2l, Gm10058, Or10ak7, Gm14632, Eepd1, 2410004B18Rik, Col11a2, Phf21a, Cimip5, Msln, Dpy30, Hmbs, Hhipl2, Mrgprd, Megf8, Sema3b, Ca15, Zc2hc1c, Mpg, Ptpn3, Mtg1, Ednrb, Epb41, Niban3, Commd7,
Npr2, Trim14, Kcns3, Serf1, Tekt4, Slx9, Gas7, Mmp24, Tmco5a, Rflna, Scarf1, Ppp1r15b, H2-T22, Nfe2l3, Pomt1, Ifrd2, Tmem17, Zfp566, Ddt, Pck1, Rin1, Amtn, Aif1l, Rnaseh2b, Dtx3l,
Art1, Slfn1, Nt5dc1, Fbxo41, Ercc6l, Zfp7, Odad3, Ccl27a, Misp, 4933402J07Rik, Ppp1r12b, Sirpa, Hes3, Adgrg3, Chmp1a, Rnf152, Tpbpb, Oplah, Pnliprp2, Hsd3b7, Tesmin, Tpcn2, Erv3, Gm14819, Zfp641,
Rab31, Defa25, Ddb2, Actrt2, Spmip4, Rab3b, Sh2d4a, Slc12a3, Wwc1, Adm2, Yju2, Iyd, Spmip6, Sergef, Ahsa2, Slc37a2, Nsg2, Plekha2, Il18bp, Pnma8a, Get1, Aff1, Asic3, Dab2ip, Nsd1,
Mgat1, Arpc1b, Slc38a12, Npy2r, Bacc1, Tex36, Pacs2, Spns3, Irf2, Klhl33, C1qc, Vmn1r45, Gm10487, Tent5b, Atp5f1a, Mapre3, Slx, Ptger1, Podn, Bcl2l15, 2010003K11Rik, Adamts15, Bpifb2, Fnbp1l, Dlx2,
Nkx2-3, Gm5168, Lrrc30, Dennd6b, Gsdme, Mphosph8, Ear10, Dscam, Kctd1, Cdk5rap2, Prrt1, Tg, Cimip4, Kcnab2, Sf3b4, Lrrfip1, Otoa, Atad3a, Shd, 4930449I24Rik, Plppr5, Smarcd3, Cc2d1a, Vwa7, Spg7,
Foxe1, Padi2, Srsf9, Rapgef5, Tbx2, Adam28, Ptpn2, Abca3, Krt80, Ssc5d, Clcn6, Slc25a2, Procr, AA415398, Ugt1a9, Il1rapl2, Gramd2a, Gtsf1, Acy3, Gpr165, Mgat4d, Sptbn4, Slc51a, Tnfrsf1a, Sost,
Plaat5, Zbtb49, Wdr6, Wdfy4, 9530068E07Rik, Or1e30, Praf2, Tmprss13, Cwc22, Tiam1, Eif1ad, Galr3, Anxa4, Grk2, Pfkfb2, Fscn1, Crmp1, Ccn5, Zfp276, Khdc3, Zxdc, Nectin3, Pcdhb22, Aldoa, Gbf1,
Cntnap2, Siral2, Rpl28, Clec1a, Stam2, Ltbr, Dcaf4, Fscn3, Dlg4, Plcd1, Svop, Mip, Slc35h1, Sqor, Chmp6, Evx1, Prmt2ip, Fndc4, Notch4, Dsn1, Clic3, Adcy7, Acy1, Or5an1c, Zdhhc19,
Alkbh5, Hao1, Smim7, Aspscr1, Tmc6, Spry4, Prima1, Med14, GM14548, Slc39a11, Plekhd1, Zc3h7a, Eea1, Htr3a, Rab27a, Atp6v1g3, Mrap, Cyp4b1, Bicdl2, Otop1, Garnl3, Ctrb1, Itprid1, Gstm3, LOC100040160,
Ier5l, H3c14, Ntsr2, Tgm1, Htra3, Cpt1b, Sfxn2, Parva, Or6z7, Plin4, Rusc1, Txnrd1, Gpr88, Ajap1, Cntn2, Fgf18, Fmo6, Yipf3, Hepacam2, Pdk2, Mageh1, Spred3, Mbl2, Clmn, Stra6,
Cd48, Asb4, Kcnmb1, Lhx2, Afap1l2, Meis1, Zfp263, Cimip2b, Acbd4, Atg9b, Cfap144, Atxn2l, Ccdc61, Slc12a7, St6galnac4, Tssk3, Psors1c2, Nrp1, Nacc2, BC147527, Letmd1, Medag, AI846148, Fam20a, Spatc1l,
Dnai4, Mrgprf, Kcng2, Myl9, Zfp65, Ear12, Rpp14, Ear3, Obsl1, Pla2g4b, Anks1b, Thbd, Dach2, Gphb5, Bst1, G6pc1, Eva1a, Angpt2, F8a, Ptprn2, Carhsp1, Fam193a, Mfsd2a, Rnf186, Pira2,
Arhgap45, Nudt17, Sox9, Ltbp4, Eri3, Edn2, Ceacam20, Dhx15, Klhl36, Or55b3, Speg, Lca5, Syndig1, Crb2, Hecw1, Ms4a2, Cd86, Pold4, Prag1, Eps8l3, Prm1, Rgs12, Tex35, Tcstv3, Crxos,
Ptx4, Tmem86b, Prom1, Aire, Fbxl21, Elovl1, Ckm, Hoxd8, Zfp997, Srd5a2, Isg15, Ampd2, Eaf2, Secisbp2l, Kcnd3, Ltb4r2, Eif4a2, Taf15, Impg2, Rxrb, Nck2, Meltf, Tfeb, Aasdh, Lrpprc,
Atp13a4, Sag, C030006K11Rik, Rnf135, Ddx51, Pak4, Myo18a, Khdrbs2, Cytl1, Ssr3, Gabbr2, Ndufs7, Zc4h2, Rd3, Dennd1b, Hmgn3, Zfp622, Adgrf5, H1f6, Neu2, Pcp4l1, Gabrd, Lactb, Hgfac, Ncaph2,
Rasd1, Llgl2, Septin12, Vps39, LOC100503388, Plpp2, Ccr6, Cenps, Il12b, Armh3, Vmn2r84, Dkk4, Laptm4b, Islr2, Sgcb, Zmym5, D630003M21Rik, Zfp595, Spmap1, Or1ab2, Sema3a, Pet100, Pgk1, Tubgcp5, Saxo4,
Lyg1, Cdh20, Rab4a, Majin, Hsd17b14, Slc9c1, Bfsp2, Cebpe, Ocel1, C85492, Sp140, Cyp27b1, Lrig1, Ptprr, Saxo1, Dmp1, Traf3ip2, Atp4a, Fxyd2, Or4a70, Kcne1, Nap1l4, Cerk, Slco4a1, Ano7,
Rhou, Cimip2a, Tnp2, Nelfcd, Uckl1, Lig1, Fabp1, Trmt112, Dync2li1, Isoc2b, Vmn2r85, Rmc1, Sox14, Zpld1, Prr30, Myt1l, Cnp, Fgf17, Pld2, Rprd1b, Fancl, Kpna7, Slc25a34, Pttg1ip2, Ebf1,
Hdgfl3, Sema4g, Hectd1, Ralyl, Megf11, Tbc1d25, Prm3, Gm4297, Gng3, Cabcoco1, Aknad1, Adgrb2, Mthfr, Prcp, Pira11, Tmem116, Krt86, Pde2a, Snrpn, Txn1, Wars1, Ptprm, Espnl, Rhbdf2, 2310022A10Rik,
Gpbar1, Gjb6, Lonrf3, 1700129C05Rik, Gm10230, Pet117, Mst1, Rhoc, Scn8a, Tbc1d24, Nat9, Myocos, Egflam, Whrn, Slc22a17, Galnt9, AF067063, Guk1, Evi5, Prr7, Kars1, Sap25, Dqx1, Sfrp5, Ctnnd1,
Cyp4f37, Casq2, Sp140l2, BC117090, Gimap8, Sertad4, Erg28, Des, Dzip1, Alpl, Cdh5, Paqr6, Wnt5a, Xlr5a, Aqp4, Aqp2, Hoxb9, Tst, Atp10b, Ucn3, Arf1, Nfatc2, Xkr8, Igsf23, Tppp,
Serpina1f, Adamts8, Gm1993, Tas2r135, Krtap6-2, Thy1, Raet1b, Creb3l3, Nt5el, Pank2, Plaat3, Kcna5, Cdhr3, Drc11, Ldlrad4, Cibar2, Lyl1, Slc38a3, Mtfp1, Sez6, Pirb, Tspan10, Inhbb, Wnk4, L3mbtl4,
Cadm2, Pex7, Guca2a, Nom1, Gab1, Terf2ip, Tjp2, Rdh5, Krt20, Cdk2ap1, Afm, Dock11, Muc4, Bbs2, Trir, Prickle2, Cdca7, Gpr20, Pde8b, Tubgcp2, Tlr12, Gse1, Myh7, Fbrsl1, Foxj1,
Rtp4, EU599041, Orai1, Thada, Jak1, Col6a2, Hs3st3b1, Chadl, Zfp106, Fer, Ahcyl2, Necab3, Fbxw22, Fdx1, Efhd1, Grk1, Dbr1, Zmynd12, Myo18b, Klk5, Psmd2, Syp, Krt32, Msx3, Itgae,
Chrng, Nf2, Zfp874a, Ppp2cb, Tas1r2, Tle6, Ldb3, Sting1, Mmel1, Kif1c, Nhej1, Scn2a, Ssbp2, Cerkl, Bmpr1b, Proc, Large2, Parvb, Ift20, Mtch1, Ascl1, Tdrd6, Kdr, Dglucy, Ccr7,
Gstt3, Tmcc2, Arhgap19, Xdh, Arhgef5, Rasl11b, Tmem44, Col4a3, Ddit4l, Adgrg1, Spo11, Napsa, Slc6a4, Tmem63b, Xaf1, Cideb, Ifitm3, H2al1m, Setd6, Cnga2, Lins1, Htr7, Pramel7, Cyp2w1, E230025N22Rik,
Marchf2, Mmp15, 2300002M23Rik, Or1e1f, Ccnk, Gm5934, Gpc3, Otc, Gm2012, Mpped1, Tmem86a, Cyp4f18, Or14j10, Mageb2, Unc5cl, Akap17b, Tuba3b, Wfikkn2, Rasal1, Smarca4, Wnt1, Calhm1, Gm5169, Glt8d2, Ackr5,
Dbn1, Gm2030, Slc22a30, Ech1, Cdo1, Tssk1, Tsen2, Adamtsl3, Lims1, Rangap1, Pigb, Itpr1, Wnt5b, Pcgf5, Dst, Kazn, Slc6a13, Fastkd2, Tnfaip8, AU041133, Arhgap25, Ppp2r5c, Il1r1, Chaf1b, Nr1d1,
Arsj, Hsd17b3, Lypla1, Glis1, Apc2, Guca1a, Il4ra, Sgo2a, Cant1, Mybphl, Tinagl1, Rnase1, Bean1, Naga, Lypd6, Aebp2, Azin2, Tbc1d1, Psmd14, Ppm1l, Ang4, Zfp426, Pdzk1, Gm9790, Zfp948,
Msantd1, Lzts3, Ckap5, Map1lc3a, Cox4i2, Gcnt2, Olfr257, Ddx25, Cbln3, Ctxn1, Best2, Mael, Ggn, Mustn1, Irak3, Vmn2r10, Slc25a31, Tigar, Cdc50c, Bod1, Dleu7, Slamf8, Vps52, Dysf, Cplx2,
Hhatl, Arxes1, Meiob, Ear2, Ncs1, Tamm41, Fam107a, Bsg, Ephb2, Sult2a7, Capn12, Abat, Psapl1, Il21r, Ang2, Plcb3, Dgka, Rpl11, Panx2, Cbfa2t3, Tnip1, Nedd4l, Synpo, Parp10, Gm6121,
Khnyn, 2310033P09Rik, Defa27, Glt6d1, Calca, Cfc1, Hpca, Slc1a2, Cimip3, Pla2g7, Lypd8l, Slc22a4, Stk26, Gm14525, Tmem8b, Sertm1, Slc7a15, Fut2b, Banf1, Plekhb1, Tex13a, H2-DMa, Pcx, Gm14137, Robo1,
2300009A05Rik, Nop9, Itga8, Hdac8, Acox2, Ptges2, Rec8, Rasa2, Sgk2, Ankrd7, Mief2, Ankrd27, Ints15, Slc19a2, Cracr2a, Enc1, H2-Q4, Trim12a, Cela1, Hdhd2, Rnf123, Hacd4, Sez6l, Cep128, Chst12,
Higd1a, H2bc12, Mms19, Lrrc72, Sh2d1b1, Akt2, Gprc5c, Ccdc42, Atp4b, Lipe, Sf3b5, Rhof, Nalf1, Zfp105, Ranbp2, Agbl2, Oas1d, Pde4c, Bud31, Rgs16, Tmc4, Tnk2, Tbxa2r, Mrpl33, Sox3,
Krt28, H2-Aa, Abcg8, Hrh4, Gpihbp1, Slc38a11, Catsperd, Pelo, Arhgap23, Ptk2, Adra1d, Tmem89, Nradd, Ntn3, Cxcr2, Dram1, Gp9, Hcrt, Get3, Cntn3, Pira7, Matn4, Kmt5b, Siglecg, Las1l,
Prlh, Sh3gl1, Or8s8, Zfp365, Pld6, Defa28, Irgc, Pik3ap1, Cd8a, Cgnl1, Or2ak5, Gcnt7, Tfam, Tacr3, Rnase6, Nr0b2, Nudt15, Mycbpap, D7Ertd443e, Galk1, Slitrk2, Plcg1, Kcnip4, Acot12, Scgb1b30,
Plekhn1, Coro6, H2-T10, Fam221a, Teddm3, Tnfrsf13b, Gm11992, Csnk1g2, Zfp605, Bcan, Garin5a, Dvl1, Ascl4, Mrps23, Ap3s2, Trappc10, Derl3, Ugt1a10, Scd1, Foxj2, Ccdc71, Als2cl, Tmem11, Rinl, Psme1,
Sun1, Kat14, Pdgfc, Rfx5, Col9a2, Rtp1, Eng, Kif20a, Spmip1, Mybpc3, Btbd6, Rpl41, Sbsn, Gaa, Mlh3, Or4d10c, Kidins220, Lyz3, Rbms3, Socs1, Actc1, Maneal, Slc6a7, Ltb, Cdrt4,
Rffl, Stat5a, Tbc1d19, Gbp6, Pnpla5, Pcdhgb4, Eno1, Brf2, H1f9, Gpr176, Bag2, Sppl2b, Or52e15, P2ry4, Sharpin, Larp4, Mgat4c, BC032203, C1qtnf5, Got1, Trim28, Gnat2, 4931429L15Rik, Mapk6, Il11ra3,
Zfp748, Pard3b, Zfp663, Hhipl1, Mapkapk3, Ak7, Lzts2, Rtp2, Psma7, Crabp2, Coa4, Gm4836, Atp2b3, Serp2, Actb, Gnb1l, Lef1, Klhdc7b, Tnfsf13, Or10ak16, Asic2, Bnc1, Yipf2, Ang6, Gpsm1, Swap70,
Fgfr3, Odad1, Bcor, Pbxip1, Acer3, Stat4, Optc, Hsd3b2, Sirt7, Ffar4, Plod2, Ogg1, Ear1, A3galt2, Pcolce, Amh, Gm10488, Ugt1a5, Smtnl2, Col4a1, Zmynd10, Pheta2, Tspo, Tmem82, Ca5a,
Sirt3, Nectin4, Mettl21c, Cldn14, Shisa4, Ticam2, Ffar2, Tmem18, Tmie, Gnb5, Sh2b2, Fmnl2, Zfyve28, Ntrk1, Ccdc183, Wdr13, Sorcs2, Mroh9, Acot3, Bglap2, Nrxn2, Runx1, Mall, Il12a, Mtmr10,
Camk4, Lrrc2, Ces2a, Ccdc150, Cspg5, Hook2, Ptchd4, Rln1, Ces1a, Optn, Apol8, Gabra2, Mical3, Phactr2, Tsc22d4, Raet1c, Pkig, Hspa8, Smc3, ABP1, Gdf7, Ccdc43, Rgs20, Nup188, Lhfpl7,
Hsd17b6, Cym, Lgals3bp, Zfp54, Dph1, Pidd1, Exoc3l4, Pla2g2f, Add3, Bmp1, Elavl2, Duox2, Nrp2, Cd52, Sat1, Cdc42ep2, Mims1, Mpst, Psmd3, Cyp2j6, Nfasc, Alx3, Zfp592, Ppef1, Adrm1,
Neurl2, Sec31b, Trim12c, Rasgrp3, Trpm1, Cabyr, H2ap, Ngf, Stac2, Osbpl10, Armc8, Omt2a, Slc39a3, Tns1, Krt14, BC018242, Ssr2, P2ry6, Cryz, Nhsl3, Mmp23, Trim50, Dele1, Mob4, Satb1,
Krt6b, Lvrn, Cep135, Wdr33, Npr3, Trim3, Fads3, Kctd10, Rtkn, Kitl, Wrn, Ubtd1, Hhip, Sncg, Gm5464, Sema3e, Lmnb2, Irx2, Runx1t1, Ngef, Cdcp2, Jph2, Letm2, Sit1, RBMY1A1,
Agrn, Zfp385a, Gm10147, Bhmt, Mecom, Polr2b, Foxj3, Ggt5, Wdr20, Trim11, Tmem242, Cldn11, Nptxr, Hoxa7, 1700025G04Rik, Ppfibp2, Relb, Gcm1, Cd7, Il11ra1, Pramel15, Wdr11, Emilin3, H2-T27, Phf11d,
Scara3, Lcn11, Insc, Myh7b, 1700013H16Rik, Chrnd, Vmn2r86, Psd4, Cryba1, Plvap, Amz1, Uggt1, Best1, Lrrc59, Or2ag19, Sult2b1, Pfpl, Rab11fip3, Plxnb2, AI428936, Sec22c, Tpcn1, Ehbp1l1, Enpp6, Kcnip1,
Gjc2, Fam3a, Mmp28, Sox1, Tspan9, Degs2, Ppp3cc, Pdha1, Nphp4, Slc19a1, Tcea1, Zdhhc1, Deptor, Pla2g2c, Rpl3l, Chmp3, Manf, Tox2, Gm9104, Inpp5j, Mapk10, Eln, Adora3, Dmpk, Itga4,
Frmd7, Irag1, Or10c1, Nr5a2, Mgat4e, Nrf1, Nfe2l1, Lama4, Ece2, Slc39a2, Cyrib, Ush1c, Scn9a, Gm10662, Sbk3, Gxylt1, Col8a1, Wdr20rt, Cmtm4, Shh, Tox, Gm12888, Ajuba, 1810014F10RIK, Ppargc1b, Ror1,
Pon3, Mb, Or2ak6, Pld1, Nek8, Aldoart1, Rnf39, Shisal1, Lcn5, AIM1, Or1r1, Gm13889, Igbp1, Glcci1, B3gat1, Gmip, Nsmaf, Bcl3, Unc5c, Mageb1, Fut4, Tsg101, Shroom3, Cilk1, Aatk,
Usp35, Zbp1, Cep57l1, Sgk3, Cbln2, Pitx2, Tmc5, Khdrbs3, Sypl1, Klhdc8b, Prodh2, Adamts13, Adamts16, Cad, Gria3, Kcnk1, Ift27, Popdc2, Fscn2, Sh2d2a, Tjap1, Sult4a1, Fsip2l, Macroh2a1, H2ac19,
Nipsnap3b, Rarg, Fgd2, Gckr, Lonp1, Uba52, Sema4a, Slc6a20a, Fars2, Tex50, Gm5935, Gsg1l, Pld4, Il1rn, Thbs1, Tcap, Utp3, Grpel2, Adra2c, Ifi27, Trpc4

Gene list: MYOG (mouse)
